Organism: Mus musculus
Source: Alliance of Genome Resources curated wild-type expression
Aspect: anatomical structure

Genes expressed here (24):
- Arnt (aryl hydrocarbon receptor nuclear translocator): (TS23, RNA in situ) PMID:12502753; (TS25, RNA in situ) PMID:12502753
- Bcl11b (B cell leukemia/lymphoma 11B): (TS20, RNA in situ) PMID:15465497; (TS22, RNA in situ) PMID:15465497
- Cygb (cytoglobin): (TS21, RNA in situ) PMID:16899760
- Dtx3l (deltex 3-like, E3 ubiquitin ligase): (TS20, RNA in situ) PMID:18069692; (TS22, RNA in situ) PMID:18069692
- Ephb3 (Eph receptor B3): (TS24, RNA in situ) PMID:7478528
- Ephb4 (Eph receptor B4): (TS24, RNA in situ) PMID:7478528
- Esrra (estrogen related receptor, alpha): (TS23, RNA in situ) PMID:9256346
- Foxf1 (forkhead box F1): (TS20, knock-in reporter) PMID:11943666; (TS20, RNA in situ) PMID:11493558
- Inhba (inhibin beta-A): (TS20, RNA in situ) PMID:7821227
- Limk2 (LIM domain kinase 2): (TS23, RNA in situ) PMID:21267068
- Lrrtm1 (leucine rich repeat transmembrane neuronal 1): (TS23, RNA in situ) PMID:21267068
- Mecp2 (methyl CpG binding protein 2): (TS22, RNA in situ) PMID:15780747
- Meox2 (mesenchyme homeobox 2): (TS21, RNA in situ) PMID:9118475
- Mir15a (microRNA 15a): (TS20, RNA in situ) PMID:27471470
- Mir23b (microRNA 23b): (TS20, RNA in situ) PMID:27471470
- Mir27b (microRNA 27b): (TS20, RNA in situ) PMID:27471470
- Ncoa6 (nuclear receptor coactivator 6): (TS23, RNA in situ) PMID:10681503
- Nme7 (NME/NM23 family member 7): (TS23, RNA in situ) PMID:21267068
- Prr15 (proline rich 15): (TS23, RNA in situ) PMID:12768423
- Psca (prostate stem cell antigen): (TS25, RNA in situ) PMID:11238029
- Rarb (retinoic acid receptor, beta): (TS20, RNA in situ) PMID:1966045
- Rnase4 (ribonuclease, RNase A family 4): (TS23, RNA in situ) PMID:21267068
- Wnt3a (WNT family member 3A): (TS20, RNA in situ) PMID:2001840
- Zfp750 (zinc finger protein 750): (TS23, RNA in situ) PMID:21267068

Structure: oral cavity
Identifier: EMAPA:17411
Parent terms: part of oral region
